PD230844
Homo sapiens, Probes & Drugs

Targets (5):
- ALDH1A1 (aldehyde dehydrogenase 1 family member A1): biochemical pActivity 6.1
- AMPC: biochemical pActivity 5.8
- LEF: biochemical pActivity 5.3
- LMNA (lamin A/C): biochemical pActivity 4.5
- RECQL (RecQ like helicase): biochemical pActivity 6.9
